ribosome binding
Xenopus laevis, Gene Ontology annotations

Binding to a ribosome.

Identifier: GO:0043022
Parent terms: is a ribonucleoprotein complex binding
Child terms with annotated genes: ribosomal large subunit binding (5); ribosomal small subunit binding (2)
Aspect: molecular function
Evidence codes: IDA direct assay; IEA electronic annotation; ISS sequence or structural similarity

Genes annotated directly (5):
- cirbp.S (cold inducible RNA binding protein S homeolog): enables, IDA PMID:11095679
- dapl1.L (death associated protein like 1 L homeolog): enables, IDA PMID:36653451
- dapl1.S (death associated protein like 1 S homeolog): enables, IDA PMID:36653451
- habp4.L (hyaluronan binding protein 4 L homeolog): enables, IDA PMID:36653451
- habp4.S (hyaluronan binding protein 4 S homeolog): enables, IDA PMID:36653451

Genes annotated directly: enables, ISS (10):
dhx9.L, tmem147.S, pelo.L, sbds.S, pym1.L, bag6.L, shfl.L, cirbp.L, ccdc47.S, bag6.S

Genes annotated directly: enables, IEA (21):
dnajc2.L eif2a.S letmd1.L eif6.L ola1.L letm2.L eif3k.S eif5a2.S ola1.S letm2.S rack1.L dnajc2.S eif6.S nomo3.L letm1.S eif5a2.L eif2a.L letm1.L rack1.S guf1.L eif3k.L

Further genes annotated to more specific terms (3):
- dhx29.L (DEAH-box helicase 29 L homeolog)
- nmd3.L (NMD3 ribosome export adaptor L homeolog)
- ptcd3.L (pentatricopeptide repeat domain 3 L homeolog)
